Pathway: Fluoxetine Action Pathway
Species: Homo sapiens
Database: PathWhiz, Enrichment Map gene sets
Identifier: PW000428

Genes (35):
- SLC6A4 (solute carrier family 6 member 4)
- GRIN2A (glutamate ionotropic receptor NMDA type subunit 2A)
- CHRNA4 (cholinergic receptor nicotinic alpha 4 subunit)
- SLC6A2 (solute carrier family 6 member 2)
- CYP3A4 (cytochrome P450 family 3 subfamily A member 4)
- CYP2C9 (cytochrome P450 family 2 subfamily C member 9)
- ATP1A4 (ATPase Na+/K+ transporting subunit alpha 4)
- SCN1B (sodium voltage-gated channel beta subunit 1)
- ATP1A2 (ATPase Na+/K+ transporting subunit alpha 2)
- GRIN1 (glutamate ionotropic receptor NMDA type subunit 1)
- CACNB1 (calcium voltage-gated channel auxiliary subunit beta 1)
- CYP2C19 (cytochrome P450 family 2 subfamily C member 19)
- KCNIP2 (potassium voltage-gated channel interacting protein 2)
- DRD1 (dopamine receptor D1)
- CYP3A5 (cytochrome P450 family 3 subfamily A member 5)
- OPRM1 (opioid receptor mu 1)
- POMC (proopiomelanocortin)
- HTR1A (5-hydroxytryptamine receptor 1A)
- ATP1B4 (ATPase Na+/K+ transporting family member beta 4)
- CACNA2D2 (calcium voltage-gated channel auxiliary subunit alpha2delta 2)
- SLC6A3 (solute carrier family 6 member 3)
- KCND2 (potassium voltage-gated channel subfamily D member 2)
- CHRNB2 (cholinergic receptor nicotinic beta 2 subunit)
- ATP1B2 (ATPase Na+/K+ transporting subunit beta 2)
- ADRA1A (adrenoceptor alpha 1A)
- ATP1B1 (ATPase Na+/K+ transporting subunit beta 1)
- GRIN3A (glutamate ionotropic receptor NMDA type subunit 3A)
- CYP2D6 (cytochrome P450 family 2 subfamily D member 6 (gene/pseudogene))
- CACNA1A (calcium voltage-gated channel subunit alpha1 A)
- FXYD2 (FXYD domain containing ion transport regulator 2)
- ATP1B3 (ATPase Na+/K+ transporting subunit beta 3)
- PCSK2 (proprotein convertase subtilisin/kexin type 2)
- ATP1A1 (ATPase Na+/K+ transporting subunit alpha 1)
- ATP1A3 (ATPase Na+/K+ transporting subunit alpha 3)
- SCN10A (sodium voltage-gated channel alpha subunit 10)
